Set: Breast - Mammary Tissue Male 70-79
Species: Homo sapiens
Database: Enrichr library GTEx Tissues V8 2023
Set type: genes expressed above or below average in a tissue or tissue sample
Resource: https://gtexportal.org/home/

Up-regulated or higher (100):
CD36, SOX17, ADAMTS3, FABP4, ANGPT4, NPFFR2, S1PR1, ICAM2, DLL4, ITM2A, HOXB7, PML, VAMP5, MEOX1, VWF, TIMP4, GPR146, CCL14, NEDD9, SPRY1, RASIP1, TWIST1, ZNF792, GNG11, SELP,
WNT11, CLEC1A, DKK4, CLDN5, BTNL9, JUN, AVPR2, FAM124B, STEAP4, ROBO4, KLF2, CLEC14A, ACKR1, SCGB1D2, PLAC9, TIE1, KANK3, GJA4, PLIN2, ECSCR, RBP7, EGFL7, FAM162B, USHBP1, AGTR1,
EMCN, SCGB2A2, EGFLAM, SOCS2, GIMAP5, CD300LG, LDB2, GSC, NOSTRIN, PECAM1, FGF10, ADGRL4, ADCY4, DUSP23, CFD, TCN2, ADM5, SERPINF1, GFRAL, NR1H3, PAPPA2, C2CD4B, AREG, BMP6, SPAAR,
RAPGEF3, MMRN2, CYGB, PLEKHG1, MYCT1, TNN, POLE4, ADRB2, GLRA3, APOL3, HSPA12B, PDGFRL, ARHGEF15, TACR1, FAM110D, CCRL2, RAMP2, CYYR1, JUND, HOXD8, CDH5, SNTG2, PKD1L2, GPIHBP1, DMRT2
